Disease: farmer's lung
Species: Mus musculus
Database: Rat Genome Database disease ontology annotations
Description: An extrinsic allergic alveolitis which is induced by the inhalation of spores (Aspergillus sp and thermophilic actinomycetes) in dust from moldy hay or straw. It is characterized by sudden onset, fever, cough, expectoration, and breathlessness.
Identifier: DOID:14453
Synonyms: farmer's lungs; farmer lung; farmers lung
Parent terms: is a extrinsic allergic alveolitis; is a Agricultural Workers' Diseases
Evidence codes: IMP mutant phenotype; ISO sequence orthology

Genes annotated directly (2):
- Tnf (tumor necrosis factor): ISO PMID:11179110; ISO PMID:8466130
- Il12b (interleukin 12b): IMP PMID:12084045
